Organism: Homo sapiens
Source: miEAA, miRPathDB Reactome mature

microRNAs (1):
hsa-miR-433-5p

microRNA set: Defective GCLC causes Hemolytic anemia due to gamma-glutamylcysteine synthetase deficiency (HAGGSD)
